# regulation of release of sequestered calcium ion into cytosol by sarcoplasmic reticulum

Organism: Xenopus tropicalis
Source: Gene Ontology annotations
Aspect: biological process
Evidence codes: IBA biological aspect of ancestor

Any process that modulates the rate, frequency or extent of release of sequestered calcium ion into cytosol by the sarcoplasmic reticulum, the process in which the release of sequestered calcium ion by sarcoplasmic reticulum into cytosol occurs via calcium release channels.

Genes annotated directly (2):
- akap6 (A-kinase anchoring protein 6): involved in, IBA
- trdn (triadin): involved in, IBA

Further genes annotated to more specific terms (4):
- casq1 (calsequestrin 1)
- casq2 (calsequestrin 2)
- fkbp1a (FKBP prolyl isomerase 1A)
- fkbp1b (FKBP prolyl isomerase 1B)

Identifier: GO:0010880
Parent terms: is a regulation of release of sequestered calcium ion into cytosol
Regulates: regulates release of sequestered calcium ion into cytosol by sarcoplasmic reticulum
Child terms with annotated genes: regulation of cardiac muscle contraction by regulation of the release of sequestered calcium ion (3); regulation of skeletal muscle contraction by regulation of release of sequestered calcium ion (1)
